# retinal vasculitis

Organism: Xenopus laevis
Source: Alliance of Genome Resources disease annotations
Evidence codes: IEA electronic annotation

A vasculitis that is characterized by inflammation of the vascular branches of the retinal artery and has symptom painless decrease of visual acuity, visual floaters, dark spot in vision, decreased ability to distinguish colors, and distortion of images such as linear images.

Associated genes (8):
- tnf.L (tumor necrosis factor L homeolog): marker via orthology, IEA based on TNF (Hsa)
- il6.S (interleukin 6 S homeolog): implicated via orthology, IEA based on IL6 (Hsa) | marker via orthology, IEA based on IL6 (Hsa)
- il1b.S (interleukin 1 beta S homeolog): marker via orthology, IEA based on IL1B (Hsa)
- tnf.S (tumor necrosis factor S homeolog): marker via orthology, IEA based on TNF (Hsa)
- il10.L (interleukin 10 L homeolog): implicated via orthology, IEA based on IL10 (Hsa)
- il10.S (interleukin 10 S homeolog): implicated via orthology, IEA based on IL10 (Hsa)
- il6.L (interleukin 6 L homeolog): implicated via orthology, IEA based on IL6 (Hsa) | marker via orthology, IEA based on IL6 (Hsa)
- il1b.L (interleukin 1 beta L homeolog): marker via orthology, IEA based on IL1B (Hsa)

Identifier: DOID:11563
Parent terms: is a retinal vascular disease; is a vasculitis
